UBXN11 (Homo sapiens): relations recorded in curated interaction databases

UBXN11 interacts with ABI1 (IntAct/BioGRID) [PMID 26186194, 28514442, 33961781]; ABI2 (IntAct/BioGRID) [PMID 26186194, 28514442, 33961781]; ALPP (BioGRID) [PMID 18775313]; C14orf119 (IntAct/BioGRID) [PMID 32296183]; CFAP206 (IntAct/BioGRID) [PMID 16189514, 25416956, 32296183]; COL1A1 (IntAct/BioGRID) [PMID 26186194, 28514442, 33961781]; COLGALT2 (BioGRID) [PMID 26186194]; CUL1 (BioGRID) [PMID 28152074]; CYFIP1 (BioGRID) [PMID 26186194]; CYFIP2 (BioGRID) [PMID 26186194]; EIF4E (IntAct/BioGRID) [PMID 24722188, 25416956]; EIF4E2 (IntAct/BioGRID) [PMID 21516116, 25416956]; ENKD1 (IntAct/BioGRID) [PMID 21516116, 25416956, 32296183]; HGS (IntAct/BioGRID) [PMID 32296183]; HSPA7 (IntAct/BioGRID) [PMID 26186194, 28514442, 33961781]; IL16 (IntAct/BioGRID) [PMID 32296183]; LENG1 (IntAct/BioGRID) [PMID 32296183]; NCKAP1 (IntAct/BioGRID) [PMID 26186194, 28514442]; NEK6 (IntAct/BioGRID) [PMID 32296183]; NPLOC4 (BioGRID) [PMID 18775313]; PDE7A (IntAct/BioGRID) [PMID 26186194, 28514442, 33961781]; PPM1K (IntAct/BioGRID) [PMID 32296183]; PRKAA1 (IntAct/BioGRID) [PMID 25416956]; PRKAB2 (IntAct/BioGRID) [PMID 24722188, 25416956]; PRPF18 (IntAct/BioGRID) [PMID 32296183].
UBXN11 interacts with PRPF31 (IntAct/BioGRID) [PMID 32296183]; PRR35 (IntAct/BioGRID) [PMID 32296183]; PSMA1 (IntAct/BioGRID) [PMID 25416956, 32296183]; RHOBTB3 (IntAct/BioGRID) [PMID 25416956, 31515488]; RND1 (BioGRID) [PMID 11940653]; RND2 (BioGRID) [PMID 11940653]; RND3 (BioGRID) [PMID 11940653]; RNF213 (IntAct/BioGRID) [PMID 25416956]; RTEL1 (IntAct/BioGRID) [PMID 26186194, 28514442, 33961781]; SCNM1 (IntAct/BioGRID) [PMID 25416956, 31515488]; SH2D4A (IntAct/BioGRID) [PMID 25416956]; SNRPB (IntAct/BioGRID) [PMID 32296183]; TCEANC (IntAct/BioGRID) [PMID 32296183]; TLE5 (IntAct/BioGRID) [PMID 25416956, 32296183]; TRAF2 (IntAct/BioGRID) [PMID 16189514, 21516116, 25416956, 32296183]; TRMT61B (BioGRID) [PMID 26186194]; TTC23 (IntAct/BioGRID) [PMID 32296183]; USHBP1 (IntAct/BioGRID) [PMID 25416956, 32296183]; VCP (IntAct/BioGRID) [PMID 18775313, 29997244, 33058883]; VCPIP1 (BioGRID) [PMID 18775313]; VPS9D1 (IntAct/BioGRID) [PMID 32296183]; WASF1 (IntAct/BioGRID) [PMID 26186194, 28514442, 33961781]; WDR25 (IntAct/BioGRID) [PMID 32296183]; ZFYVE9 (IntAct/BioGRID) [PMID 15231748]; ZGPAT (IntAct/BioGRID) [PMID 32296183].